# Potassium Channels

Organism: Homo sapiens
Source: miEAA, miRPathDB Reactome mature

microRNAs (5):
hsa-miR-133a-3p hsa-miR-133b hsa-miR-144-5p hsa-miR-493-3p hsa-miR-6816-3p
